# LONG-OLSEN-DISTELMAIER SYNDROME

Organism: Rattus norvegicus
Source: Rat Genome Database disease ontology annotations
Evidence codes: ISO sequence orthology

This disease is a severe, early-onset disease with multiple system involvement and lethal dilated cardiomyopathy (DCM) as a core clinical feature.

Genes annotated directly (1):
- Rragc (Ras-related GTP binding C): ISO from OMIM; ISO from ClinVar PMID:25741868

Identifier: DOID:9005710
Synonyms: LNGODS
Parent terms: is a dilated cardiomyopathy; is a syndrome
